Gene set: Peripheral visual field loss
Species: Homo sapiens
Database: Enrichr library DisGeNET
Set type: genes associated with a disease
Resource: https://www.disgenet.org

Genes (11):
- AGBL5 (AGBL carboxypeptidase 5)
- C19orf12 (chromosome 19 open reading frame 12)
- CNGB1 (cyclic nucleotide gated channel subunit beta 1)
- CRX (cone-rod homeobox)
- GUCY2D (guanylate cyclase 2D, retinal)
- PCYT1A (phosphate cytidylyltransferase 1A, choline)
- PDE6A (phosphodiesterase 6A)
- PROM1 (prominin 1)
- RHO (rhodopsin)
- SEMA4A (semaphorin 4A)
- ZNF513 (zinc finger protein 513)
